checkpoint clamp complex
Candida tropicalis MYA-3404, Gene Ontology annotations

Conserved heterotrimeric complex of PCNA-like proteins that is loaded onto DNA at sites of DNA damage.

Identifier: GO:0030896
Synonyms: CCC; Rad9-Hus1-Rad1 (9-1-1) clamp complex
Parent terms: is a nuclear protein-containing complex; part of condensed nuclear chromosome
Aspect: cellular component
Evidence codes: IEA electronic annotation

Genes annotated directly (2):
- DDC1 (Ddc1p): part of, IEA
- MEC3 (Mec3p): part of, IEA
